Set: Squamous cell carcinoma
Species: Homo sapiens
Database: Enrichr library Jensen DISEASES
Set type: genes associated with a disease
Resource: http://diseases.jensenlab.org/

Genes (10):
CNN1, DSG3, EML4, NIPBL, ROS1, SERPINB13, SERPINB3, SERPINB4, TAAR6, TMPRSS11E
